Organism: Mus musculus
Source: miEAA, GO Annotations indirect mature

microRNAs (19):
- mmu-let-7b-5p
- mmu-miR-124-3p
- mmu-miR-146a-5p
- mmu-miR-146b-5p
- mmu-miR-149-5p
- mmu-miR-15a-5p
- mmu-miR-1894-3p
- mmu-miR-200a-3p
- mmu-miR-23a-3p
- mmu-miR-23b-3p
- mmu-miR-24-3p
- mmu-miR-3082-5p
- mmu-miR-329-3p
- mmu-miR-362-3p
- mmu-miR-466f-3p
- mmu-miR-466i-3p
- mmu-miR-466l-3p
- mmu-miR-5122
- mmu-miR-700-3p

microRNA set: sympathetic neuron projection extension (GO:0097490)
